# ESR1 (estrogen receptor 1) (part 10 of 12)

Organism: Homo sapiens
Source: UniBind robust binding sites
Method: ChIP-seq peaks with a well-placed motif match, within 1000 bases of a transcription start site; from most of the collection's experiments

Genes with a site, most supported first, continued:
MEGF10-DT, FBN2, ENSG00000221562, CSF2, IL4, DCANP1, NEUROG1, CXCL14, AC034206.1, VTRNA2-1, Vault-3, TRPC7, SPOCK1, RNU6-1148P, GFRA3, RNU6-572P, SPATA24, AC008667.3, AC008667.4, PCDHA1, AC005609.5, PCDHAC2, AC010223.1, PCDHB16, ENSG00000279068,
SLC25A2, PCDHGA5, ENSG00000289478, C5orf46, ENSG00000247199, SH3TC2, MIR584, ENSG00000249669, ENSG00000248696, CDX1, RBM22, ZNF300P1, ENSG00000253921, LINC01470, SGCD, MED7, ENSG00000253798, AC136424.2, LINC01932, SLU7, TENM2, AC011389.2, KCNIP1, ENSG00000253966, ENSG00000289493,
ENSG00000290935, SIMC1, RGS14, PFN3, ENSG00000291283, NAXEP1, AACSP1, ZNF454, AC109479.3, ENSG00000290043, BTNL8, BTNL9, FOXO1B, AL033381.3, ENSG00000289842, ENSG00000270695, AL136307.1, ENSG00000279368, ENSG00000230570, ENSG00000238076, RNF182, LINC01108, ENSG00000286631, SOX4, ENSG00000218512,
NRSN1, KAAG1, AL160400.1, H1-1, H4C1, ENSG00000234816, H2BC3, H3C3, ENSG00000216331, H3C5P, H3C7, BTN3A2, BTN3A1, BTN3A3, BTN1A1, LOC105374988, GUSBP2, LINC01012, LOC100131289, H2BC14, H2AC14, ZSCAN16, ZSCAN12, ZSCAN23, SCAND3-AS1,
COX8CP1, ENSG00000237042, ENSG00000285799, ENSG00000288805, LY6G5C, ENSG00000244255, ENSG00000225914, HLA-DQB1, HLA-DOB, AL645941.3, ENSG00000230313, PACSIN1, SCUBE3, ARMC12, ETV7, STK38, RNVU1-33, TREM2, MDFI, PEX6, RRP36, RN7SL403P, LINC03040, ENSG00000237530, ENSG00000164393,
LOC100505985, TFAP2B, MIR133B, COL21A1, ENSG00000220666, ENSG00000239650, LINC00680, LOC101927293, ENSG00000283352, ENSG00000289911, ENSG00000220483, CD109, CD109-AS1, ENSG00000217268, LOC105377862, ENSG00000218748, LINC02542, ENSG00000286875, MRAP2, PKMP3, LOC100652960, RPL7P29, CGA, SPACA1, AL136096.1,
CASP8AP2, LOC644269, ENSG00000287789, RPL5P19, ENSG00000220908, ENSG00000219387, FUT9-DT, AL033379.1, TSTD3P, MCHR2, MCHR2-AS1, LOC105377918, RPL35P3, MIR587, LINC00222, Z95118.2, ENSG00000219700, SLC22A16, ENSG00000217041, ENSG00000218676, LAMA4, AL589684.1, LINC02880, ENSG00000186743, RFX6,
RNU6-253P, GJA1, L3MBTL3, ARG1, MOXD1, EYA4, ENSG00000220378, ENSG00000230533, TXLNB, ENSG00000288714, RN7SKP106, RNA5SP221, ENSG00000257065, LOC100131041, GRM1, ENSG00000228283, YAP1P1, ENSG00000273997, SAMD5, ENSG00000289045, RNU7-3P, LRP11-AS1, ULBP3, AL450344.3, ZBTB2,
SYNE1-AS1, ENSG00000213078, ZDHHC14, SERAC1, GTF2H5, EZR-AS1, FNDC1, FNDC1-IT1, AIRN, SLC22A3, PLG, LOC124901457, LOC124901499, LINC00602, ENSG00000280991, RPS6KA2-IT1, MIR3939, GPR31, AL353747.2, SMOC2, BX322234.2, AL135910.1, ENSG00000248767, AC102953.2, MAFK,
ELFN1, GRIFIN, AC073316.1, FOXK1, SNORA80D, RAC1, ZNF853, ENSG00000234356, THSD7A, LRRC72, LOC317727, FERD3L, AC003986.1, RPL21P75, MACC1-OT1, DNAH11, ENSG00000286507, ENSG00000276528, HOXA6, HOXA-AS3, HOXA10, ENSG00000278020, JAZF1, CPVL-AS2, AC007036.2,
ENSG00000281593, LOC107986782, PDE1C, SLC25A5P5, ENSG00000289335, AC009531.1, ENSG00000232736, ENSG00000274328, ENSG00000228770, GPR141, ENSG00000290149, ENSG00000226220, AC005160.1, HECW1, MYL7, GCK, H2AZ2-DT, AC073115.1, LOC730338, AC004870.2, POM121L12, RNU1-14P, ENSG00000218586, ENSG00000233028, ENSG00000213650,
SAPCD2P4, ERV3-1, ENSG00000249319, ENSG00000279785, GALNT17, TYW1B, ENSG00000225969, ELN-AS1, SNORA14A, RNU6-863P, ENSG00000289996, AC074183.1, ENSG00000280325, ENSG00000224059, SEMA3D, ABCB1, LOC124900238, ENSG00000225701, AC079760.1, MIR4652, ENSG00000278388, SNRPCP9, ENSG00000284707, GJC3, AC004522.3,
MBLAC1, NYAP1, AC092849.3, ACTL6B, COL26A1, UPK3BL2, POLR2J3-UPK3BL2, POLR2J3, LRRC17, DPY19L2P2, RNU6-1322P, LARP1BP2, CTB-30L5.1, ENSG00000227968, ENSG00000223646, HRAT17, ENSG00000236580, AC073626.1, TFEC, ASZ1, ENSG00000225795, ENSG00000186676, GARIN1B, OPN1SW, MIR96,
CPA4, CPA1, MIR29A, ENSG00000273297, AKR1B1, AC009542.1, MIR490, CLEC2L, TRBV3-1, TRBV12-5, PRSS3P1, EPHB6, AC245427.2, FAM131B, ENSG00000270729, OR2Q1P, OR2A12, LOC101928733, ENSG00000276538, ENSG00000284048, GIMAP8, AC010973.2, ENSG00000278998, CNPY1, RPS27AP12,
TDRP, AC129915.3, MIR596, LOC105377779, ENSG00000275461, AC018398.1, DEFB4A, RNU7-55P, SOX7, SOX7-AS1, TDH, ENSG00000255144, ENSG00000284724, LOC729732, ENSG00000284613, ZDHHC2, ENSG00000271654, AC025062.3, AC018541.1, GFRA2, DMTN, BMP1, EGR3, LOC254896, ENSG00000284956,
STC1, ADAM28, AC107373.2, GNRH1, PNMA2, MIR6843, SCARA5, PNOC, LINC00589, ENSG00000254086, NRG1, LOC124906685, ADGRA2, ADRB3, ENSG00000285880, ENSG00000289104, AC016813.1, ADAM32, IDO1, AC022733.2, AC009630.2, AC009630.3, ENSG00000254342, ATP6V1G1P2, ENSG00000215177,
RNA5SP531, ENSG00000289095, AC064807.2, AC064807.3, NPBWR1, AC022034.4, PENK, PENK-AS1, TOX, AC068389.2, AC022182.1, CLVS1, AC023866.2, CYP7B1, AC104232.3, PPP1R42, AC021785.1, ENSG00000213003, ENSG00000250979, SBSPON, DSTNP3, RNU6-1300P, RNU6-1220P, STMN2, ENSG00000253237,
RNU2-71P, LOC105375924, PSKH2, ATP6V0D2, NTAN1P2, RPSAP74, ENSG00000248231, COX6B1P6, CALB1, RNA5SP273, C8orf88, AC084346.1, GDF6, ENSG00000270682, AC016877.3, LOC124901990, AP001330.4, LOC100419977, LOC124901995, ENSG00000253633, MIR3151, DPYS, LOC644335, AC024996.1, CSMD3,
RNA5SP276, AC021733.2, ENSG00000244642, ENSG00000271219, ENSG00000250727, RN7SL329P, ENSG00000253841, POU5F1B, LOC105375754, ENSG00000224110, PTCSC1, COL22A1, SLC45A4-AS1, ENSG00000254197, AP006547.1, LY6S, LY6L, GPIHBP1, MROH6, NAPRT, ENSG00000279605, MIR6847, AC233992.1, ENSG00000271698, TMEM276,
LOC124902108, RNU6-1073P, VLDLR, LINC01231, SPATA6L, ENSG00000234534, PDCD1LG2, MPDZ, ENSG00000223672, CDCA4P1, RNU6-1260P, PSIP1, ADAMTSL1, ENSG00000231909, ENSG00000276667, AL591222.1, MTAP, ENSG00000264545, CDKN2B, DMRTA1, AL161628.1, KCTD10P1, KRT18P66, ENSG00000234122, ENHO,
PHF24, HRCT1, OR2AM1P, RNU7-124P, ALDH1B1, RAB28P3, FRG1JP, AL135924.2, ENSG00000233933, GAS1, DAPK1, ENSG00000276535, ENSG00000279154, S1PR3, SHC3, ENSG00000278382, ENSG00000275756, ASPN, SUSD3, ENSG00000204352, ENSG00000290685, ENSG00000200570, ENSG00000229345, LOC158434, RNU6-1160P,
SLC35D2, CCDC180, GABBR2, TMEFF1, RNF20, GRIN3A, OR13F1, OR13C2, MIR8081, ENSG00000224067, WDR31, HDHD3, OR1K1, KRT18P67, MIR600, AL356309.2, AL445222.1, AL162586.2, LCN2, TOR1B, ENSG00000224988, LAMC3, ENSG00000288841, AL445645.1, ABO,
FAM163B, DBH-AS1, LOC101928384, ENSG00000204011, AL807752.5, DPP7, TOR4A, MT-CO3, MTCYBP12, ENSG00000282306, ARHGAP6, ENSG00000288817, ENSG00000289959, BEND2, DMD, AL592043.1, TMEM47, ATP6AP2, ENSG00000223714, ENSG00000237875, EFHC2, CHST7, SLC9A7, SYN1, CFP,
ZNF81, PORCN, AC231533.1, GRIPAP1, ENSG00000280116, ENSG00000289245, CLCN5, GSPT2, MAGED1, FAM156A, GPR173, KANTR, AL591212.1, KDM5C, AC233728.1, ENSG00000224735, WNK3, ITIH6, USP51, LINC01278, ZC4H2, NALF2, MED12, ERCC6L, CHIC1,
Z83843.1, BRWD3, LOC124905202, HDX, POF1B, DACH2, ENSG00000235425, ENSG00000252296, CSTF2, CENPI, ENSG00000231643, ZMAT1, GPRASP2, ENSG00000224632, BEX1, TMSB15B, ENSG00000231728, RADX, MORC4, RBM41, ENSG00000237863, LHFPL1, TMEM255A, GLUD2, STAG2,
ENSG00000232412, LOC101928495, ENSG00000230538, RNA5SP513, ENSG00000225046, RNA5SP514, ENSG00000235190, SMIM10L2B, ETDC, INTS6L, INTS6L-AS1, ADGRG4, ENSG00000230079, MIR934, RBMX, SOX3, MAGEA8, ENSG00000230899, EOLA2, ENSG00000229979, HAUS7, SLC6A8, ENSG00000232725, CLIC2, ENSG00000235857,
ENSG00000269981, MTND1P23, MTCO1P12, AL645608.2, TNFRSF4, ENSG00000230415, VWA1, LINC01770, ENSG00000268575, ENSG00000290854, ENSG00000233542, AL590822.2, AL590822.1, AL589739.1, PLCH2, AL139246.4, ENSG00000225931, MMEL1, ENSG00000287828, AL354743.1, GFOD3P, LINC01345, LINC02780, ENSG00000283356, ENSG00000289893,
CHD5, GPR153, ENSG00000228750, ENSG00000237728, MIR6728, SLC2A5, PIK3CD-AS2, AL357140.4, ENSG00000202415, RBP7, CORT, ENSG00000238199, AL590989.1, TNFRSF1B, MIR7846, ENSG00000278480, ENSG00000237938, HSPB7, FAM131C2P, FAM131C, ENSG00000283773, MST1L, ENSG00000290851, CROCC, AL049569.1,
PADI2, ACTL8, AKR7L, UBXN10, LINC01757, AL139254.3, ENSG00000186543, C1QB, AL031428.1, ENSG00000289835, ENSG00000229106, IL22RA1, RCAN3AS, RNU6-1208P, AL445471.2, AL031280.1, ENSG00000223624, EXTL1, ZNF683, LIN28A, LOC124903883, MIR1976, OSTCP2, RPL18AP5, CD164L2,
ENSG00000231207, AL445490.1, THEMIS2, ENSG00000228589, MED18, SNORA73A, AC092265.1, MIR4420, LOC400748, ENSG00000237329, ENSG00000215900, LCK, ENSG00000229259, ENSG00000254553, ZBTB8B, AC114489.1, FNDC5, ENSG00000236065, ENSG00000239670, MIR552, TFAP2E-AS1, ENSG00000232273, MIR3659, HSPA5P1, AL354702.2,
ENSG00000273637, RNA5SP44, AL442071.1, SNORA55, HPCAL4, ZFP69, RIMS3, MIR30C1, ENSG00000233118, LOC128125817, GUCA2A, AC096540.1, C1orf50-AS1, ENSG00000237090, LOC124904715, KRT8P47, KLF17, ERI3-IT1, PTCH2, ENSG00000226499, UROD, HECTD3, ENSG00000289407, ENSG00000281825, LURAP1,
ENSG00000232022, LINC01398, TMEM275, MKNK1-AS1, CYP4Z2P, CYP4A44P, FOXD2-AS1, TRABD2B, AL391844.1, LINC02808, RPS2P11, RPS2P8, ENSG00000227742, AL513218.1, ENSG00000224680, ORC1, PRPF38A, SHISAL2A, ENSG00000264834, AL445183.1, SLC1A7, ENSG00000226938, ENSG00000230138, SLC25A3P1, FAM151A,
TTC22, AL603840.1, PIGQP1, ENSG00000260971, AK2P1, ENSG00000228121, LINC01748, AC099791.3, ENSG00000237163, AL162400.2, MIR6068, LOC441887, AL357078.2, AC119800.1, C1orf141, RNU4ATAC4P, IL12RB2, PIN1P1, ENSG00000235782, ENSG00000235079, ERICH3, CRYZ, TYW3, ENSG00000181227, MSH4,
ST6GALNAC5, ENSG00000233099, DNAJB4, AC103591.3, IFI44, COL24A1, ENSG00000224466, GBP1, ENSG00000289582, LOC105378842, ENSG00000238081, ENSG00000241318, LPCAT2BP, GFI1, RNU6-210P, ENSG00000230434, DPYD-AS1, MIR137HG, MIR137, MIR2682, ENSG00000231996, ENSG00000225169, GPR88, LOC101928334, ENSG00000230932,
AL355306.2, MTCO1P14, ENSG00000289612, MIR7852, ENSG00000228076, AL355310.3, SLC6A17-AS1, ENSG00000282852, LOC124900436, CYMP, CIMAP3, TMIGD3, ADORA3, LINC02884, MRPL53P1, NUTF2P4, RPS2P14, OLFML3, SYT6, RN7SL432P, NR1H5P, ENSG00000232185, LOC100287840, NHLH2, LOC105378920,
AL390066.1, ENSG00000177173, MIR548AC, ENSG00000231072, FTH1P22, ENSG00000229911, ENSG00000226443, REG4, NOTCH2P1, LOC124904631, NBPF26, NOTCH2NLR, RNVU1-4, SRGAP2-AS1, RNU1-114P, ENSG00000290121, ITGA10, BCL9, LOC391092, ENSG00000232265, ENSG00000228626, RNU1-155P, ENSG00000225871, NBPF19, H3C13,
H2BC20P, ENSG00000290792, ECM1, ENSG00000253047, RNU6-1042P, CTSS, AL592424.1, TIPE2, PI4KB, AL391069.3, RNY4P25, AL589765.4, AL450992.3, KRT8P28, ENSG00000240667, TCHH, ENSG00000233792, LCE3A, LCE2D, LCE2A, KPLCE, LCEP2, KPRP, LCE1F, LCE1E,
LCE1C, LCE1B, LCE6A, SPRR1A, LOC101928009, PRR9, PGLYRP3, S100A7A, S100A3, SLC27A3, ENSG00000285779, NUP210L, AQP10, RPSAP17, ENSG00000237920, PBXIP1, GBA1LP, PKLR, MIR555, ENSG00000223503, SYT11, KRT8P45, LINC02772, ENSG00000286073, ENSG00000286005,
ENSG00000226949, OR2AQ1P, CADM3, ENSG00000225670, OR10J2P, OR10J4, VSIG8, ENSG00000290105, PIGM, PEA15-AS1, SLAMF7, ENSG00000275801, ENSG00000274562, CD244, ITLN1, ITLN2, ENSG00000232879, ARHGAP30, CFAP126, ENSG00000288670, AL831711.1, FCGR2A, HSPA7, RPS23P9, OLFML2B,
DDR2, RGS5-AS1, RNU6-171P, PBX1-AS1, RNU6-755P, LOC112268276, ENSG00000234984, ENSG00000227907, LINC01363, AL359962.1, RCSD1, AL031733.2, DPT, BLZF1, NME7, CCDC181, SELL, RN7SL333P, ENSG00000288139, LINC01142, Z97200.1, FMO6P, SRP14P4, MYOC, ENSG00000213060,
AL139142.1, SLC9C2, ENSG00000289426, ANKRD45, ENSG00000285777, RPS26P12, ENSG00000289425, ENSG00000181101, TNN, ENSG00000260990, LINC01657, AL031290.1, AL136114.1, RNA5SP69, FAM163A, ENSG00000261831, ENSG00000235060, ENSG00000225857, AL162431.1, AL358393.1, AL355482.2, KRT18P28, APOBEC4, RNU7-13P, ENSG00000260976,
ENSG00000231084, PDC-AS1, AL096803.4, ENSG00000228238, SLC4A1APP2, AL136372.2, ENSG00000150732, AL929288.1, RPS3AP9, RNA5SP73, LOC647132, AL713866.1, AL138927.1, LINC01680, RGS2-AS1, LOC100130137, RN7SKP126, ENSG00000289697, F13B, CRB1, ENSG00000233040, ATP6V1G3, PTPRC, PTPRC-AS1, ENSG00000236278,
MIR181A1, MIR181B1, AC105941.1, MROH3P, AC103925.1, TNNT2, TNNI1, MIR5191, ENSG00000235121, PTPN7, PTPRVP, MYBPH, NPM1P40, FMOD, ENSG00000223505, LINC00303, REN, KISS1, ENSG00000236779, AL161793.1, AC096675.1, RPL13AP11, LEMD1-AS1, MIR135B, LEMD1-DT,
ENSG00000236942, SLC26A9, AL713965.1, LOC124900428, ENSG00000229509, IL10, FCMR, CR1, AL137789.2, ENSG00000289071, AC092810.3, ENSG00000236136, SYT14, ENSG00000226986, AC092017.4, GARIN4, ENSG00000282718, LINC00538, AC011700.1, ENSG00000224584, ENSG00000185221, LOC124904778, USH2A-AS2, ENSG00000236292, ENSG00000226013,
LINC02869, ENSG00000225920, LOC124904668, ENSG00000226226, LINC01352, AL445423.1, ENSG00000238042, AL513314.2, ENSG00000227621, ENSG00000188460, AL591895.1, LEFTY1, CTSBP1, NUCKS1P1, ENSG00000278180, ENSG00000227711, PRSS38, WNT3A, LINC02809, OBSCN, H3-4, LOC124900442, LOC100421842, ACTA1, ENSG00000229367,
ENSG00000227934, MIR1182, RNA5SP80, DISC1-IT1, AL353052.2, RAC1P7, ENSG00000228044, AL160408.4, ENSG00000282097, ENSG00000227962, NID1, ENO1P1, KRT18P32, LOC105373223, RPL36P6, RGS7, LOC124904601, KMO, ENSG00000213026, MAP1LC3C, TUBB8P6, LINC01347, AL591721.1, RN7SL148P, AL645465.1,
ENSG00000232059, ENSG00000232793, ENSG00000235818, OR2B11, OR2G2, ENSG00000226191, ENSG00000289367, OR2T32P, OR2T2, OR14I1, RNU6-1205P, IL9RP2, LARP4B-DT, IDI2, ENSG00000234556, ENSG00000278419, AL139280.1, ENSG00000229672, LINC02639, ENSG00000226005, AKR1C8, AL355303.1, CALML5, RN7SL445P, LINC02649,
ITIH5, LINC00709, AL583859.1, ORMDL1P1, RNU6-88P, MIR548AK, RN7SL198P, AL355870.1, AL139405.1, ENSG00000237470, RSU1, LOC105376435, MALRD1, AL590378.1, MRM3P1, RNU6-306P, ENSG00000232497, ENSG00000236777, EBLN1, AL157831.2, RNA5SP304, C10orf67, C10orf67-AS1, GPR158-AS1, RN7SKP220,
LOC101929073, ENSG00000290434, ENSG00000236894, HSPA8P3, RNU6-946P, PTCHD3, RN7SKP132, RPSAP10, ENSG00000232624, ENSG00000271220, ENSG00000290014, ENSG00000274985, RNU6-908P, ENSG00000288874, RN7SL241P, ENSG00000235679, CCND3P1, LOC105376478, ENSG00000289898, LYZL2, ENSG00000272381, AL353600.1, RPL23P11, ENSG00000223470, ELOBP4,
MKNK2P1, ANKRD30A, AL137026.1, AL356157.3, TMEM72, ENSG00000236442, AGAP4, ENSG00000279458, GDF10, ENSG00000251079, ENSG00000290453, ENSG00000226964, ENSG00000248682, RPL13AP19, AC035139.2, VSTM4, DRGX, SLC18A3, ENSG00000231588, CSTF2T, THAP12P3, ENSG00000285958, RNA5SP318, ENSG00000233805, PCDH15,
RPLP1P10, ENSG00000226557, AL355474.1, AL356952.1, AL451049.1, LOC105378333, ENSG00000235489, RPL17P35, ENSG00000270754, LOC100421870, ENSG00000228065, LRRTM3, ENSG00000289325, SRGN, AC016821.1, ENSG00000233197, COL13A1, AC073176.2, ENSG00000289739, ENSG00000279406, CDH23, C10orf105, VSIR, AC022392.1, ENSG00000235316,
AC018511.5, ENSG00000233313, ENSG00000236797, ENSG00000228683, AL133481.3, DPY19L2P5, ENSG00000279399, PLAC9, DYDC2, DYDC1, ENSG00000233703, ENSG00000234931, LRIT2, RGR, MIR346, GRID1, ENSG00000289258, ENSG00000285257, AL138767.3, KRT8P38, ACTA2-AS1, IFIT2, ENSG00000224289, SLC16A12, LINC01375,
ENSG00000285846, PIPSL, PLCE1-AS2, CYP2C18, ENSG00000274691, RNA5SP324, HOGA1, ENSG00000249967, MIR6507, HPSE2, ABCC2, SNORA12, PAX2, MIR608, LINC03191, ELOVL3, CYP17A1, ENSG00000213061, PTGES3P4, LOC124902567, INA, NEURL1, SH3PXD2A, AL353740.1, XIAPP1,
RN7SKP288, AL158163.1, RPL13AP6, ENSG00000213247, ENSG00000288938, MIR4295, AL158212.5, AC022023.2, SLC18A2, SLC18A2-AS1, AL391988.1, EMX2OS, AL513324.1, LINC02944, ENSG00000271353, ENSG00000282413, AC009988.1, AC063960.1, BTBD16, ENSG00000286114, SPADH, DMBT1L1, ENSG00000227586, AC068058.1, BX469938.1,
ENSG00000232334, RPS27P18, TEX36-AS1, TEX36, LOC283038, MMP21, ENSG00000234016, FANK1-AS1, RNA5SP328, AL589787.2, LINC02667, AL355531.1, AL354950.1, TCERG1L, AL162274.1, DPYSL4, ENSG00000224758, PRAP1, AL360181.1, AL360181.4, AL161645.1, CIMAP1A, AC136475.5, AC136475.9, B4GALNT4,
RN7SL838P, LMNTD2-AS1, MIR210, MIR210HG, CEND1, PIDD1, AP006623.1, LINC02688, ENSG00000198788, ENSG00000287935, ENSG00000285985, KRTAP5-6, PRADX, TNNI2, ENSG00000229671, TNNT3, KCNQ1, CDKN1C, TRPC2, ART5, ENSG00000289468, ENSG00000224555, LINC02749, TRIM21, ENSG00000291144,
OR52I2, TRIM68, OR52R1, OR51A8P, OR51G1, OR51L1, ENSG00000290651, OR51Q1, OR52V1P, OR52B6, TRIM5, TRIM22, FHIP1B, CCKBR, HPX, AC091564.5, RBMXL2, COX6CP5, ADM, LINC02752, ENSG00000286959, AC013549.3, TEAD1-AS1, AC013762.1, ENSG00000255018,
ENSG00000255401, CALCB, ENSG00000253072, LINC02682, MIR6073, NCR3LG1, AC124798.2, ENSG00000255035, USH1C, OTOG, KCNC1, LDHC, LDHAL6A, ENSG00000254966, MRGPRX8P, ENSG00000254453, SLC6A5, ENSG00000254906, ENSG00000255418, FIBIN, ENSG00000177447, AC090791.1, ENSG00000254489, ELP4-AS1, ENSG00000281880,
WT1, CSTF3, CSTF3-DT, KIAA1549L, ENSG00000255169, LINC02721, ENSG00000215380, ENSG00000254562, LINC02759, ENSG00000242729, ENSG00000254512, ENSG00000283483, SEC14L1P1, ALX4, LOC105376650, ENSG00000254497, SYT13, CHST1, LINC02716, AC044839.3, ENSG00000254871, AC127035.1, MIR6745, AC018410.2, MADD-AS1,
MYBPC3, SPI1, MIR4487, ENSG00000254879, OR4X2, OR4X1, OR4S1, ENSG00000254728, FOLH1, OR4C45, PHKG1P3, ENSG00000254518, SEPTIN7P11, OR4C16, OR4C11, ENSG00000254547, OR8K3, ENSG00000238041, APLNR, PRG3, ENSG00000254979, MIR130A, OR10Q1, OR10Q2P, OR5B2,
ENSG00000289621, LOC100422398, GLYATL1-AS1, ENSG00000288788, RN7SKP192, OR10V1, TCN1, OOSP4A, MS4A12, MS4A10, AP000777.1, SLC15A3, LINC02954, ENSG00000279878, MYRF-AS1, BEST1, LRRN4CL, RN7SL259P, ENSG00000285388, SLC22A24, AP001453.2, KCNK4, KCNK4-CATSPERZ, SLC22A12, MAJIN,
AP000944.1, KCNK7, CATSPER1, TMEM151A, ENSG00000213409, RN7SKP239, GPR152, CABP4, ENSG00000283257, ENSG00000227834, ENSG00000254610, ENSG00000290995, NDUFS8, GLTC1, MIR6753, NDUFA3P2, ENSG00000250508, MRGPRF-AS1, MIR3164, MYEOV, IFITM9P, FGF19, DNAJB6P5, FGF4, AP007216.1,
AP003555.2, ENSG00000255329, ENSG00000280089, KRTAP5-9, VPS51P11, SNRPCP14, AP003498.1, IL18BP, TOMT, FOLR3, ENSG00000256518, FOLR3P1, FOLR1, PHOX2A, ENSG00000228286, LOC105369376, RPL15P16, AP002761.4, LOC100419713, ENSG00000199975, ENSG00000212961, ENSG00000254974, RPL31P46, OR2AT4, ENSG00000284722,
TPBGL, SNORD15B, WNT11, LRRC32, OMP, MYO7A, ENSG00000254985, ENSG00000227376, ENSG00000288538, ENSG00000288853, AP006295.1, LINC02951, ENSG00000255541, LOC100420800, ENSG00000276179, LOC100419092, RNU6-1292P, RNU6-560P, LOC100289518, CCDC81, ENSG00000254727, ENSG00000254733, MIR3166, NOX4, TUBAP2,
LINC02756, FAT3, NDUFB11P1, ENSG00000249255, MTNR1B, ENSG00000233737, ENSG00000250519, IZUMO1R, GPR83, ENSG00000255666, ENSG00000256779, RNA5SP346, LINC02737, LOC643381, CNTN5, RNU6-952P, MMP7, RNU7-159P, LINC02552, CASP1, CASP1P2, ENSG00000255403, LOC101928535, ASS1P13, CWF19L2,
ENSG00000240652, C11orf65, LINC02715, ENSG00000255210, ENSG00000289465, POU2AF1, HOATZ, ENSG00000176343, LINC02764, NCAM1-AS2, RNU7-187P, HTR3B, ENSG00000289230, NNMT, ENSG00000256717, ENSG00000279771, TAGLN, SCN4B, ENSG00000254992, FOXR1, LOC124900316, THY1, NECTIN1-AS1, LOC124902771, AP001360.1,
MIR125B1, RNU4ATAC5P, ENSG00000213184, SNORD14E, SNORD14C, SNORD14D, OR4D5, OR10D3, AP003501.1, ROBO4, HEPN1, PKNOX2-AS1, ENSG00000255027, AP000821.1, LOC105369591, AP001893.3, ENSG00000254771, ENSG00000278215, ENSG00000254938, KIRREL3-AS2, ENSG00000289398, FLI1, LOC101929538, SENCR, KCNJ1,
TP53AIP1, ENSG00000255188, ELOBP2, ENSG00000255535, ADAMTS15, PPP1R10P1, RN7SL167P, AP002856.3, AP003025.2, OPCML, LINC02743, ENSG00000213153, MIR4697, LINC02731, AP001999.2, LINC02706, LINC02714, ENSG00000255327, LINC02684, IQSEC3, LOC102723544, RNU7-103P, AC006205.1, LINC00942, ENSG00000289832,
AC005343.1, LRTM2, ENSG00000256721, AC005841.1, AC005912.2, PRMT8, PARP11, ENSG00000242444, RPS15P7, FGF6, LOC390282, NTF3, ENSG00000276718, ACRBP, ING4, AC125494.1, LAG3, GPR162, CDCA3, U47924.3, C1R, LOC100419928, ENSG00000284327, ENSG00000284591, APOBEC1,
RPS20P29, ENSG00000255885, SLC2A14, ENSG00000256171, AC092745.4, AICDA, A2ML1, PHC1, AC006581.2, ENSG00000256720, ENSG00000278635, ENSG00000255734, LINC02617, KLRC1, EIF2S3B, TAS2R15P, TAS2R19, ENSG00000255790, RPL23AP66, RPS6P1, HEBP1, ENSG00000214772, GUCY2C, SMCO3, ART4,
ENSG00000255727, ENSG00000256650, AC073651.1, SLC15A5, LMO3, LOC124902888, ENSG00000256844, ENSG00000255910, TCP1P3, ENSG00000256499, PDE3A, ENSG00000256663, ENSG00000283582, RNU1-149P, ENSG00000115934, SSPN-AS1, RNA5SP354, C12orf71, AC009511.1, ENSG00000276431, ENSG00000226472, ENSG00000290531, ENSG00000270926, OVOS2P, MREGP1,
LINC02387, AC087588.2, ASS1P14, AC087311.2, AC023158.2, AC140847.1, RNA5SP358, ENSG00000260943, LOC105369736, LOC100129078, AC006197.2, EEF1A1P17, AC025253.2, ENSG00000257331, LOC100419293, AC009248.2, AC008035.1, OR7A19P, SLC38A4, STBD1P1, COL2A1, RPL37P19, ENSG00000257848, H1-7, AC024257.5,
OR8S21P, OR5BS1, RPL32P27, RNU6-940P, DDN-AS1, PRPH, TROAP-AS1, ENSG00000258104, AC025154.1, AC008121.2, ENSG00000271596, RNU6-1273P, FIGNL2-DT, FIGNL2, SMIM41, KRT87P, ENSG00000284883, KRT81, KRT83, KRT82, KRT75, KRT6A, KRT72, KRT73-AS1, KRT73,
KRT2, ENSG00000257125, KRT76, KRT79, ENSG00000241146, SOAT2, ENSG00000257808, SP7, NPFF, RN7SKP289, HOXC12, HOXC6, LINC03234, LOC100240735, FLJ12825, ENSG00000250432, LINC02381, AC079313.2, ENSG00000257477, GTSF1, OR10A7, OR6C68, OR6U2P, OR10P1, PSMB3P1,
ITGA7, ENSG00000289965, IKZF4, AC034102.4, ENSG00000274823, AC024884.2, MIP, RBMS2, ENSG00000258679, SDR9C7, AC026120.3, LRP1-AS, MIR1228, LOC124902947, KIF5A, ARHGEF25, SLC26A10P, GIHCG, ENSG00000257159, KRT8P19, ENSG00000213352, ENSG00000250517, ENSG00000257005, ENSG00000240027, ENSG00000255642,
RXYLT1-AS1, LOC124903101, C12orf56, AC026124.2, KRT18P60, RPL21P18, ENSG00000225422, ENSG00000222744, NTAN1P3, IFNG, ENSG00000251301, SNORA70G, RPL10P12, KRT8P39, AC127894.1, LRRC10, ENSG00000257302, PTPRR, AC090116.1, AC011601.1, AC089984.1, TPH2, AC090109.1, TRHDE, AC136188.1,
LOC100128674, ENSG00000188646, LOC100130268, CCNG2P1, ENSG00000257823, ENSG00000258091, PHLDA1-AS1, RN7SKP172, LINC02424, ENSG00000257564, AC068993.2, ENSG00000257894, ENSG00000257956, RNA5SP363, ENSG00000238842, ENSG00000258215, RPL6P25, AC090680.1, AC093025.1, AC090679.2, AC090679.3, LOC124900326, ENSG00000257296, ENSG00000258179, LOC105369887,
ENSG00000257820, CENPCP1, RNU6-148P, MRPL2P1, LUM, LINC02823, ENSG00000274647, ENSG00000289605, ENSG00000258224, CLLU1, ENSG00000266923, AC073655.3, KRT19P2, MIR492, LOC100287148, USP44, HAL, ENSG00000283422, RNU4-24P, ENSG00000257169, ENSG00000258846, ENSG00000257920, RMST, ENSG00000273942, MIR4495,
ENSG00000290571, SLC5A8, SPIC, AC084398.2, RN7SL793P, ASCL1, AC026108.2, C12orf42-AS1, ENSG00000257994, AC084364.3, ENSG00000257681, ENSG00000199415, EID3, ENSG00000257611, ENSG00000257119, ENSG00000257426, DAO, ENSG00000256262, FOXN4, AC007570.1, CCDC63, VHRT, LINC01404, CUX2, MIR6761,
MIR6861, AC004217.1, RPS15AP32, TBX5, LOC105369998, RN7SKP216, ENSG00000287982, AC078880.3, AC078880.2, AC009803.2, MIR620, AC083806.2, LOC100506551, RPL35AP30, ENSG00000255575, AC004263.1, RNU6-1088P, AC069234.4, ENSG00000286493, HNF1A, OASL2P, AC069209.1, RNU6-1004P, SETD1B, IL31,
LRRC43, ENSG00000289831, PITPNM2-AS1, ENSG00000278861, ENSG00000250091, ENSG00000280097, RPL22P19, THRIL, LOC100419701, ENSG00000280364, ENSG00000255900, LINC00943, AC079949.2, AC068787.5, AC025252.1, LINC02411, ENSG00000256971, ENSG00000265061, ENSG00000279500, GLT1D1, ENSG00000279146, ENSG00000279650, ENSG00000280002, ENSG00000256151, AC092850.2,
AC117500.6, ENSG00000279153, ENSG00000255933, ENSG00000279640, AC148477.4, GALNT9, ENSG00000255916, AC079031.2, LRCOL1, ENSG00000256108, ENSG00000255703, ENSG00000250790, ENSG00000279466, ENSG00000279730, ENSG00000206192, AL355516.1, LINC01072, GJA3, ENSG00000279135, ENSG00000233524, RNU4-9P, ENSG00000235438, LINC00539, RNA5SP25, FGF9,
MTND3P1, AL512484.1, ENSG00000230535, LOC124903135, ENSG00000234627, ATP12A, ENSG00000251299, RPL34P27, ENSG00000230641, RNY1P1, ENSG00000180389, FLT3, RNU6-53P, AL161893.1, MEDAG, TEX26, TEX26-AS1, AL139081.2, ENSG00000280431, GAMTP2, LINC00445, SOHLH2, TCEAL4P1, ENSG00000215486, NDE1P2,
ENSG00000226161, LINC01048, ENSG00000225221, ENSG00000237263, EPSTI1, ENSG00000229928, NRAD1, ENSG00000289852, SERP2, KCTD4, ENSG00000214455, ENSG00000229303, COX4I1P2, LINC00563, ENSG00000205105, RN7SL700P, AL138962.1, AL158196.1, PPP1R26P1, RNY3P2, MLNR, RNY4P9, RPL18P10, ENSG00000273541, ST13P4,
ENSG00000186047, MIR4703, ENSG00000236044, OLFM4, ENSG00000274316, SPATA2P1, AL445288.1, ENSG00000232647, DIAPH3-AS1, LOC124903236, ENSG00000237849, MIR548X2, ENSG00000229910, DACH1, ENSG00000279754, LINC00393, RNY1P5, ENSG00000223458, AC000403.1, LOC124903185, EDNRB, OBI1-AS1, LOC780529, ENSG00000226683, AL162493.1,
AL356313.1, AL160154.1, LOC105370315, SOX21, SOX21-AS1, CLDN10, ENSG00000271625, ENSG00000275919, RPL7L1P12, RN7SKP9, HMGB3P4, ZIC5, ZIC2, ENSG00000270632, ENSG00000287330, ITGBL1, ENSG00000229975, FGF14-IT1, FGF14-AS2, ENSG00000227590, ENSG00000230156, AL354741.1, AL138694.1, AL355974.1, LOC101927712,
ENSG00000225760, AL353704.1, AL356752.1, AL356740.3, ENSG00000233695, ENSG00000257884, AL512310.9, OR4H12P, OR4K2, ENSG00000258541, OR4K13, AL355075.2, ENSG00000259060, ANG, RNASE4, ENSG00000259171, LOC100129923, SNORD8, ENSG00000273586, OR10G2, ENSG00000256350, TRAV3, RPL4P1, TRAV6, ENSG00000289723,
TRAV12-2, TRAV9-2, TRAV16, ENSG00000211808, TRAV30, TRAV36DV7, TRAV38-1, TRAJ52, TRAJ45, TRAJ44, TRAJ30, TRAJ29, TRAJ24, TRAJ23, TRAJ19, TRAJ18, TRAJ17, TRAC, OR6J1, OR6E1P, MMP14, PSMB11, RNF212B, ENSG00000270433, ENSG00000157306,
DHRS2, AL136419.3, AL136295.2, AL161663.2, ENSG00000257976, ENSG00000279521, BNIP3P1, AL139023.1, EIF4A1P12, FOXG1, ENSG00000257523, LINC03199, AL133372.2, SYF2P1, RN7SL660P, AL161851.1, ENSG00000279423, RPL12P6, ENSG00000279434, MRPL57P8, QRSL1P3, ENSG00000258300, EWSR1P2, ENSG00000257720, SFTA3,
LOC105370455, AL359233.1, ENSG00000258948, ENSG00000258680, ENSG00000258671, ENSG00000259047, ENSG00000258406, ENSG00000258509, AL049870.3, AL121809.2, RPL10L, ENSG00000259117, LOC100422641, ENSG00000258401, AL139099.2, ENSG00000270788, RN7SKP193, ENSG00000258577, LOC124900346, ENSG00000258440, AL163953.1, LOC124903317, ENSG00000285774, MIR4308, ENSG00000271180,
AL158801.3, TBPL2, ENSG00000271484, ENSG00000258856, ENSG00000258519, LINC01500, ENSG00000258685, ENSG00000258563, ENSG00000258556, ENSG00000258427, C14orf39, ENSG00000258656, ENSG00000259093, ENSG00000258411, ENSG00000270912, MIR548H1, GPX2, LINC02324, RPL21P7, ENSG00000214759, MIR625, ENSG00000224861, LOC100419668, RDH12, RPL21P9,
ENSG00000271697, ZFYVE26, ENSG00000258759, RPL7AP5, RNU6-921P, ENSG00000258967, ENSG00000242293, AL391262.1, SMOC1, RPL7AP6, ENSG00000274330, RNU2-51P, ADAM20P1, KRT18P7, GTF3AP2, ENSG00000258571, MIR7843, AL392024.1, RN7SL586P, RNU6-240P, RN7SL530P, VRTN, ENSG00000258425, METTL5P1, PROX2
